# decreased intestinal mucosa thickness

Organism: Mus musculus
Source: Mouse Genome Informatics, Mammalian Phenotype annotations of single-gene genotypes

decrease in the width of the mucosal layer that lines the intestine

Genes whose perturbation gives this phenotype (5):
- St6galnac1 (ST6 (alpha-N-acetyl-neuraminyl-2,3-beta-galactosyl-1,3)-N-acetylgalactosaminide alpha-2,6-sialyltransferase 1): St6galnac1<em1Len>/St6galnac1<em1Len> PMID:35303419
- Zranb1 (zinc finger, RAN-binding domain containing 1): Zranb1<em1Shios>/Zranb1<em1Shios> PMID:36087511
- Slc12a2 (solute carrier family 12, member 2): Slc12a2<em1Dlp>/Slc12a2<+> PMID:31655271; Slc12a2<em1Dlp>/Slc12a2<em1Dlp> PMID:31655271
- Gpa33 (glycoprotein A33 transmembrane): Gpa33<tm1Jkhh>/Gpa33<tm1Jkhh> PMID:19856415
- Fam3d (FAM3 metabolism regulating signaling molecule D): Fam3d<em1Wko>/Fam3d<em1Wko> PMID:33219235

Identifier: MP:0014219
Synonyms: decreased bowel mucosa thickness; reduced mucosa of intestine thickness; thin intestine mucosa
Parent terms: is a abnormal intestinal mucosa thickness
